microRNA: mmu-miR-3971
Species: Mus musculus
Database: DIANA-TarBase v9

Targets supported by HITS-CLIP (1):
- Ttc7 (tetratricopeptide repeat domain 7)
